Organism: Homo sapiens
Source: miEAA, NPInter mature

microRNAs (124):
- hsa-miR-103b
- hsa-miR-105-3p
- hsa-miR-1178-3p
- hsa-miR-1185-5p
- hsa-miR-1205
- hsa-miR-1228-3p
- hsa-miR-1236-3p
- hsa-miR-124-3p
- hsa-miR-1248
- hsa-miR-1258
- hsa-miR-125b-2-3p
- hsa-miR-126-3p
- hsa-miR-127-3p
- hsa-miR-1271-5p
- hsa-miR-1283
- hsa-miR-1284
- hsa-miR-130a-3p
- hsa-miR-139-3p
- hsa-miR-141-3p
- hsa-miR-144-3p
- hsa-miR-145-3p
- hsa-miR-155-3p
- hsa-miR-15a-3p
- hsa-miR-16-2-3p
- hsa-miR-181a-3p
- hsa-miR-181b-5p
- hsa-miR-181c-3p
- hsa-miR-181d-5p
- hsa-miR-183-3p
- hsa-miR-186-3p
- hsa-miR-187-3p
- hsa-miR-1914-3p
- hsa-miR-195-3p
- hsa-miR-19b-1-5p
- hsa-miR-200b-3p
- hsa-miR-200c-3p
- hsa-miR-203a-3p
- hsa-miR-208a-3p
- hsa-miR-208b-3p
- hsa-miR-2114-3p
- hsa-miR-2115-3p
- hsa-miR-218-2-3p
- hsa-miR-22-3p
- hsa-miR-221-3p
- hsa-miR-23a-3p
- hsa-miR-23b-3p
- hsa-miR-23c
- hsa-miR-300
- hsa-miR-3074-3p
- hsa-miR-3121-3p
- hsa-miR-3143
- hsa-miR-3145-3p
- hsa-miR-3160-3p
- hsa-miR-3163
- hsa-miR-32-3p
- hsa-miR-320a-3p
- hsa-miR-320b
- hsa-miR-320c
- hsa-miR-320d
- hsa-miR-320e
- hsa-miR-323b-3p
- hsa-miR-338-3p
- hsa-miR-33a-3p
- hsa-miR-33b-3p
- hsa-miR-34a-3p
- hsa-miR-361-3p
- hsa-miR-369-3p
- hsa-miR-374a-3p
- hsa-miR-374b-3p
- hsa-miR-376c-3p
- hsa-miR-381-3p
- hsa-miR-384
- hsa-miR-421
- hsa-miR-424-3p
- hsa-miR-4253
- hsa-miR-4262
- hsa-miR-4268
- hsa-miR-4272
- hsa-miR-4279
- hsa-miR-4282
- hsa-miR-429
- hsa-miR-4325
- hsa-miR-4328
- hsa-miR-448
- hsa-miR-451a
- hsa-miR-486-3p
- hsa-miR-493-3p
- hsa-miR-497-3p
- hsa-miR-499a-3p
- hsa-miR-513a-3p
- hsa-miR-513b-5p
- hsa-miR-520d-3p
- hsa-miR-524-3p
- hsa-miR-539-5p
- hsa-miR-541-3p
- hsa-miR-543
- hsa-miR-548c-3p
- hsa-miR-548d-3p
- hsa-miR-548g-3p
- hsa-miR-548n
- hsa-miR-548p
- hsa-miR-548u
- hsa-miR-548x-3p
- hsa-miR-556-3p
- hsa-miR-558
- hsa-miR-562
- hsa-miR-574-3p
- hsa-miR-582-3p
- hsa-miR-584-5p
- hsa-miR-590-3p
- hsa-miR-607
- hsa-miR-609
- hsa-miR-628-3p
- hsa-miR-641
- hsa-miR-651-5p
- hsa-miR-660-5p
- hsa-miR-767-3p
- hsa-miR-873-5p
- hsa-miR-874-3p
- hsa-miR-877-3p
- hsa-miR-885-3p
- hsa-miR-889-3p
- hsa-miR-9-3p
- hsa-miR-96-3p

microRNA set: HMGB2
